GO term: MDA-5 signaling pathway
Species: Rattus norvegicus
Database: Gene Ontology annotations
Description: The series of molecular signals initiated by the binding of dsRNA from another organism to the cytoplasmic pattern recognition receptor (PRR) MDA-5 (also known as IFIH1). MDA-5 detects RNA synthesized during viral replication or shed by non-viral pathogens, and triggers a signaling pathway to protect the host against infection, for example by inducing the expression of cytokines.
Identifier: GO:0039530
Synonyms: IFIH1 signaling pathway; MDA-5 signalling pathway; melanoma differentiation-associated gene 5 signaling pathway
Parent terms: is a cytoplasmic pattern recognition receptor signaling pathway
Aspect: biological process
Evidence codes: IBA biological aspect of ancestor; IEA electronic annotation; ISO sequence orthology

Genes annotated directly (2):
- Ifih1 (interferon induced with helicase C domain 1): involved in, IBA; IEA; ISO
- Oas3 (2'-5'-oligoadenylate synthetase 3): involved in, ISO
